SPAG7 (Homo sapiens): relations recorded in MSigDB transcription factor motif sets

SPAG7 has its expression controlled by GATA1; GFI1; SP1; SP3; SRF.